AGN-PC-001QKE
Homo sapiens, DSigDB

Evidence: Therapeutic Target Database

Inhibitor (7):
PRKCA, PRKCB, PRKCD, PRKCE, PRKCG, PRKCQ, PRKCZ
